# protein-losing enteropathy

Organism: Homo sapiens
Source: GenCC gene-disease validity submissions

Genes (1):
- CD55 (CD55 molecule (Cromer blood group)): strong (autosomal recessive, Labcorp Genetics (formerly Invitae)) PMID:28657829 PMID:28657861; supportive (autosomal recessive, Orphanet) PMID:30565236

Identifier: MONDO:0009174
